Organism: Homo sapiens
Source: CellMarker 2.0
Tissue: Liver
Condition: Hepatocellular Cancer

Marker genes (2):
- CD8A (CD8 subunit alpha): experiment (PMID 34026328)
- CD8B (CD8 subunit beta): experiment (PMID 34026328)

Cell type: CD8+ T cell, Liver, Hepatocellular Cancer
Cell Ontology: CL:0000625
Papers: ncRNAs-mediated high expression of SEMA3F correlates with poor prognosis and tumor immune infiltration of hepatocellular carcinoma. Molecular therapy. Nucleic acids 2021 (PMID 34026328)
